Organism: Homo sapiens
Source: Harmonizome dataset Pathway Commons Protein-Protein Interactions
Set type: interacting protein
Association: protein-protein associations from low-throughput or high-throughput protein-protein interaction data
Measurement: association by data aggregation

Genes (28):
ANKRD28, ANKRD44, ANKRD52, ARRB1, BICD1, BICD2, BORA, BTN1A1, CDK2, CEP97, DCTPP1, ELAVL1, FABP3, GTF3C3, IL6, KLK3, KPNB1, LPL, OSBPL6, PLK1, PPP6R2, PTH1R, RGPD4, SLX4IP, SPAG9,
SRPX, TMF1, WDCP

Set: PTHLH
parathyroid hormone-like hormone. The protein encoded by this gene is a member of the parathyroid hormone family. This hormone, via its receptor, PTHR1, regulates endochondral bone development and epithelial-mesenchymal interactions during the formation of the mammary glands and teeth. It is responsible for most cases of humoral hypercalcemia of malignancy, and mutations in this gene are associated with brachydactyly type E2 (BDE2). Alternatively spliced transcript variants have been found for this gene. There is also evidence for alternative translation initiation from non-AUG (CUG and GUG) start sites, downstream of the initiator AUG codon, resulting in nuclear forms of this hormone. [provided by RefSeq, Nov 2013] (NCBI Entrez Gene Database, 5744)
Link: http://www.ncbi.nlm.nih.gov/gene/5744
